Organism: Homo sapiens
Source: Rat Genome Database Pathway Ontology annotations
Evidence codes: ISO sequence orthology; TAS traceable author statement

Genes annotated directly (4):
- QDPR (quinoid dihydropteridine reductase): TAS PMID:19342614
- DDC (dopa decarboxylase): TAS PMID:19342614
- SLC18A2 (solute carrier family 18 member A2): ISO PMID:19903816
- TH (tyrosine hydroxylase): TAS PMID:19342614; ISO PMID:20025246

Pathway: dopamine biosynthetic pathway
Those metabolic reactions involved in the synthesis of dopamine.
Identifier: PW:0000802
Parent terms: is a dopamine metabolic pathway; is a catecholamine biosynthetic pathway
